# common variable immunodeficiency 12

Organism: Rattus norvegicus
Source: Alliance of Genome Resources disease annotations
Evidence codes: IEA electronic annotation

A common variable immunodeficiency that is characterized by recurrent infections and associated with hypogammaglobulinemia and that has material basis in heterozygous mutation in the NFKB1 gene on chromosome 4q24.

Associated genes (1):
- Nfkb1 (nuclear factor kappa B subunit 1): implicated via orthology, IEA based on NFKB1 (Hsa)

Identifier: DOID:0081154
Synonyms: CVID12; NFKB1 deficiency; NFKB1-RELATED CONDITION; NFKB1-RELATED DISORDERS
Parent terms: is a autosomal dominant disease; is a common variable immunodeficiency
